GO term: cytochrome c biosynthetic process
Species: Pseudomonas aeruginosa PAO1
Database: Gene Ontology annotations
Description: The chemical reactions and pathways resulting in the formation of cytochrome c.
Identifier: GO:1903607
Synonyms: cytochrome c anabolism; cytochrome c biosynthesis; cytochrome c formation; cytochrome c synthesis
Parent terms: is a cytochrome biosynthetic process; is a cytochrome c metabolic process
Aspect: biological process
Evidence codes: IBA biological aspect of ancestor

Genes annotated directly: involved in, IBA (5):
ccmA, ccmB, ccmC, ccmE, PA1478
